Organism: Mus musculus
Source: Alliance of Genome Resources disease annotations
Evidence codes: IEA electronic annotation

Associated genes (7):
- Ca2 (carbonic anhydrase 2): implicated via orthology, IEA based on CA2 (Hsa)
- Cck (cholecystokinin): marker via orthology, IEA based on CCK (Hsa)
- Cftr (CF transmembrane conductance regulator): implicated via orthology, IEA based on CFTR (Hsa)
- Ugt1a7c (UDP glucuronosyltransferase 1 family, polypeptide A7C): implicated via orthology, IEA based on UGT1A7 (Hsa)
- Ugt1a8 (UDP glucuronosyltransferase 1 family, polypeptide A8): implicated via orthology, IEA based on UGT1A7 (Hsa)
- Ugt1a9 (UDP glucuronosyltransferase 1 family, polypeptide A9): implicated via orthology, IEA based on UGT1A7 (Hsa)
- Vwf (Von Willebrand factor): marker via orthology, IEA based on VWF (Hsa)

Disease: alcoholic pancreatitis
Acute or chronic INFLAMMATION of the PANCREAS due to excessive ALCOHOL DRINKING. Alcoholic pancreatitis usually presents as an acute episode but it is a chronic progressive disease in alcoholics.
Identifier: DOID:4988
Parent terms: is a pancreatitis; is a Alcohol-Related Disorders
